microRNA set: LIME1
Species: Homo sapiens
Database: miEAA, NPInter precursor

microRNAs (2):
hsa-mir-6838, hsa-mir-107
